Set: nemaline
Species: Homo sapiens
Database: Harmonizome dataset GeneRIF Biological Term Annotations
Set type: biological term
Association: gene-biological term associations from literature-supported statements describing functions of genes
Measurement: association by literature curation

Genes (9):
- ACTA1 (actin alpha 1, skeletal muscle)
- TPM2 (tropomyosin 2)
- ACTC1 (actin alpha cardiac muscle 1)
- KBTBD13 (kelch repeat and BTB domain containing 13)
- TPM3 (tropomyosin 3)
- NEB (nebulin)
- KLHL40 (kelch like family member 40)
- TNNT1 (troponin T1, slow skeletal type)
- CFL2 (cofilin 2)
